# PRDM12 (PR/SET domain 12)

Organism: Homo sapiens
Source: TFLink, small- and large-scale evidence

Targets (105):
GALNTL5 MB RPL36 CEACAM21 SYCE2 PPP1R42 SLC22A11 SLFN12 VPS39 NOL6 CDK4 VOPP1 FES AP1S3 NPAT ESPN CCNB3 LYN LIPA CLDN23 SCN3B DAGLB CENPV SPMIP10 PLA2G4C
TMEM98 EXOSC2 PFAS TNFRSF10B RORA COQ10A PTK2B HEBP2 CTNNA2 NLE1 MTFMT GDI2 AGMAT ACACA SSX7 SDC4 UTP4 SPATS2L QSER1 C1orf87 ZNF675 MTO1 DUS2 DRC2 GTF2I
CD160 SLC25A16 TGFB1 BORCS6 SLC6A1 DAZAP2 NPLOC4 PLA2G15 IGSF21 TNFRSF12A TTC1 SPEG STX4 KAT8 ADA LUZP1 SH2B3 GIT2 ARHGAP11B C6orf141 TRPV1 ACER3 ANGEL1 DHTKD1 FCHO2
COPS3 TRIM15 FMN2 CWC25 PMM1 MIX23 GXYLT2 FRMD7 RND1 GLG1 RB1CC1 MAP4K5 ARPC1A ILDR1 ALDOA DNAI4 DRC4 ANGPTL6 WNT8A SNAP25 MLST8 RFC1 MED21 NAPSA AURKB
IL16 CFAP299 ARMH3 HAPLN2 PTPN2
